# Cardiomyocyte apoptosis

Organism: Rattus norvegicus
Source: miEAA, MNDR precursor

microRNAs (2):
rno-mir-140, rno-mir-27a
